glycosphingolipid catabolic process (GO:0046479)
Homo sapiens, miEAA, GO Annotations indirect mature

microRNAs (14):
- hsa-miR-193b-5p
- hsa-miR-197-3p
- hsa-miR-3187-3p
- hsa-miR-4435
- hsa-miR-4701-5p
- hsa-miR-4716-5p
- hsa-miR-4781-3p
- hsa-miR-548s
- hsa-miR-588
- hsa-miR-615-3p
- hsa-miR-6732-5p
- hsa-miR-6758-5p
- hsa-miR-6856-5p
- hsa-miR-769-5p
